Iron (Fe)
Therapeutic Target Database, successful target



Drugs by highest clinical status
Approved: Deferoxamine Mesylate (modulator); Deferiprone (modulator); Exjade (modulator); Etidronate Disodium (modulator)
Phase 3: Soluble ferric pyrophosphate (modulator)
Phase 2: SPD602 (modulator)
Phase 1: Monohydroxyethylrutoside (modulator); DpC
